GO term: ATP-dependent polyribonucleotide 5'-hydroxyl-kinase activity
Species: Xenopus laevis
Database: Gene Ontology annotations
Description: Catalysis of the reaction: ATP + 5'-dephospho-RNA = ADP + 5'-phospho-RNA.
Identifier: GO:0051736
Synonyms: ATP-dependent polyribonucleotide kinase activity; ATP-dependent RNA kinase activity
Parent terms: is a ATP-dependent polynucleotide 5'-hydroxyl-kinase activity
Aspect: molecular function
Evidence codes: IEA electronic annotation

Genes annotated directly (1):
- clp1.L (cleavage factor polyribonucleotide kinase subunit 1 L homeolog): enables, IEA
